Organism: Homo sapiens
Source: DSigDB
Evidence: Therapeutic Target Database

Inhibitor (5):
DRD4, HTR2C, HTR1A, DRD3, HTR2A

Compound: PG-01037
